Cutaneous horn
Homo sapiens, Human Phenotype Ontology gene annotations

A cutaneous horn is a keratinized non-malignant protrusion on the surface of the skin. Diagnosis is established by biopsy of the horn and biopsy of the horn and the underlying skin.

Identifier: HP:0033510
Synonyms: Cornu cutaneum
Parent terms: is a Localized skin lesion

Genes with this phenotype in their diseases (1):
- CD28 (CD28 molecule): immunodeficiency 123 with HPV-related verrucosis (OMIM:620901, 1/3)
